response to tumor necrosis factor (GO:0034612)
Mus musculus, miEAA, GO Annotations mature

microRNAs (1):
- mmu-miR-142a-3p
